Organism: Mus musculus
Source: miEAA, miRPathDB WikiPathways mature

microRNAs (2):
- mmu-miR-155-5p
- mmu-miR-29b-1-5p

microRNA set: Signal Transduction of S1P Receptor
